Organism: Drosophila melanogaster
Source: Alliance of Genome Resources disease annotations
Evidence codes: IEA electronic annotation

Associated genes (2):
- Itgbn (Integrin betanu subunit): implicated via orthology, IEA based on ITGB4 (Hsa), Itgb4 (Mmu)
- mew (multiple edematous wings): implicated via orthology, IEA based on ITGA6 (Hsa)

Disease: junctional epidermolysis bullosa with pyloric atresia
A junctional epidermolysis bullosa characterized by generalized blistering at birth with congenital atresia of the pylorus and rarely of other portions of the gastrointestinal tract and that has material basis in mutations in the ITGB4 or ITGA6 genes.
Identifier: DOID:0060733
Synonyms: aplasia cutis congenita with gastrointestinal atresia; Carmi syndrome; EB-PA; EB-PA-ACC; epidermolysis bullosa junctionalis with pyloric atresia; epidermolysis bullosa with pyloric atresia
Parent terms: is a autosomal recessive disease; is a ectodermal dysplasia; is a junctional epidermolysis bullosa
